nitrobenzene metabolic process (GO:0018916)
Mus musculus, miEAA, GO Annotations indirect mature

microRNAs (1):
mmu-miR-96-5p
